C1QTNF9-AS1
Homo sapiens, miEAA, NPInter mature

microRNAs (4):
- hsa-miR-186-3p
- hsa-miR-338-3p
- hsa-miR-892c-3p
- hsa-miR-9-5p
